Gene set: laryngomalacia
Species: Homo sapiens
Database: Harmonizome dataset HPO Gene-Disease Associations
Description: Laryngomalacia is a congenital abnormality of the laryngeal cartilage in which the cartilage is floppy and prolapses over the larynx during inspiration. (Human Phenotype Ontology, HP_0001601)
Link: http://compbio.charite.de/hpoweb/showterm?id=HP:0001601
Set type: phenotype
Association: gene-phenotype associations by mapping disease genes to disease phenotypes
Measurement: association by data aggregation

Genes (31):
- AHDC1 (AT-hook DNA binding motif containing 1)
- ASAH1 (N-acylsphingosine amidohydrolase 1)
- CHD7 (chromodomain helicase DNA binding protein 7)
- CREBBP (CREB binding lysine acetyltransferase)
- FGFR2 (fibroblast growth factor receptor 2)
- FLNB (filamin B)
- HDAC4 (histone deacetylase 4)
- HOXD13 (homeobox D13)
- HSPG2 (heparan sulfate proteoglycan 2)
- HYLS1 (HYLS1 centriolar and ciliogenesis associated)
- KAT6B (lysine acetyltransferase 6B)
- KIF7 (kinesin family member 7)
- KRT16 (keratin 16)
- KRT17 (keratin 17)
- KRT6A (keratin 6A)
- KRT6B (keratin 6B)
- LRP4 (LDL receptor related protein 4)
- LTBP4 (latent transforming growth factor beta binding protein 4)
- MEIS2 (Meis homeobox 2)
- NFIX (nuclear factor I X)
- PCNT (pericentrin)
- POR (cytochrome p450 oxidoreductase)
- SCARF2 (scavenger receptor class F member 2)
- SEMA3E (semaphorin 3E)
- SETBP1 (SET binding protein 1)
- SOX9 (SRY-box transcription factor 9)
- TBX3 (T-box transcription factor 3)
- TCTN3 (tectonic family member 3)
- UBE3B (ubiquitin protein ligase E3B)
- VPS13B (vacuolar protein sorting 13 homolog B)
- WRN (WRN RecQ like helicase)
